Factor: E2F8 (E2F transcription factor 8) (part 3 of 8)
Species: Homo sapiens
Database: GTRD 20.06
Method: at least one ChIP-seq meta-cluster of the factor in the promoter, -1000 to +100 bp from the transcription start site

Bound genes, continued:
ZYX, ENSG00000255045, ENSG00000275198, RRN3, ENSG00000233058, SLC7A1, MYOG, ESR2, TIMM10B, TYW2, FAM222A, ADGRG1, TMEM80, OVOL1-AS1, FMC1, ENSG00000280852, PTPN23-DT, ENSG00000229386, PPP3CB, FAM149B1, AKAP8, KHDC1-AS1, OLA1P2, WDR20, ENSG00000256566,
GALNT11, LINC01692, ENSG00000275613, PUS7, ENSG00000279174, AQP5-AS1, SNRNP200, ANAPC16, PTENP1-AS, ARV1, TMEM120B, IGHM, C8orf82, NUAK2, FAM186B, MAPKAPK3, MRPL50, ENSG00000242308, RELL1, RPSAP17, LINC03014, AGPAT5, ENSG00000281655, CYB5R1, PLA2G4C,
DYNLT5, WDR76, OSBPL3, PIAS3, ID2-AS1, PTPN21, RNU6-914P, ENSG00000225138, ARHGAP19, ENSG00000271784, SLC41A2, MIR615, ENSG00000253394, ENSG00000233850, ENSG00000169093, PSMB5, ZNF732, PHF11, CST3, LARS2, TMEM147-AS1, MTA3, AC007546.1, MKLN1, SUGCT,
DNAJA2, LOC124906712, ENSG00000279322, ZNF362, ATP10D, OTOS, EHD1, NCKAP5-AS2, ENSG00000248564, RUSC1, KDM3A, MARCHF6-DT, GJA1, SERPINI1, ATP2B1, MIR3180-4, PACSIN2, SLC12A1, PRSS30P, ENSG00000254621, RALB, MAP3K4-AS1, TOPBP1, LINC01168, LMF2,
Z93930.2, SPPL2A, TRAJ54, PRPF3, ZNF586, THAP4, PCBP3, ENSG00000270330, SMDT1, AC009961.1, KIFC3, ZNF227, RN7SL187P, SLA2, ADAM23, AC009065.3, ENSG00000273062, ENSG00000223777, ASXL1, EMC9, SNORD17, AC128709.1, APBB1IP, SP140, ADGRE1,
MYOT, NDUFS7, INTS2, AXL, LOC100420096, CD46, FH, AC004148.1, KMT5A, TSKU, TM9SF1, YTHDF1, HOXB1, PCDHB2, VOPP1, VPS35, C3, MAP1S, TRIM66, HSD17B8, ENSG00000271991, PPM1H, AC005392.3, ENSG00000186940, LINC00472,
B3GALT6, PRPF31, AKR1B1, ENSG00000260081, MCU, ENSG00000268361, TM2D3, ENSG00000243491, SLC16A2, ENSG00000280222, C1orf220, SRSF10, CENPUP2, GOPC, ACSL1, ANKHD1, PPP2R3B, THOC2, ADGRA3, HAUS6, ENSG00000232135, SNORD48, GNA13, MIR548AR, PCNX3,
TLR4, ZKSCAN5, BTN3A2, RPL10AP4, GDPD4, AC124276.1, ROCK1P1, STX18, MEF2C-AS1, THAP9-AS1, RNVU1-28, PCK1, IL12RB1, C19orf25, LOC124903956, SEPTIN4, AP000919.4, AC139795.2, CSDE1, LINC01508, PLBD2, FAM135A, GPR17, AC084125.3, ADAM33,
AL139035.1, AL513523.3, LNCATV, ALG14, ZNF876P, CAMSAP3, RMP24, RNU6-826P, NACC2, RFX6, MED24, AC023790.2, CPNE2, ARFGAP3, PPP1R3D, TACC3, LVRN, NCOA3, INSM2, AGK, NOVA1-DT, CTBP1-DT, TNPO1, PRIM2, KIRREL2,
NSUN7, AC022784.6, PPP3CA, LOC100420514, RBM14, ENSG00000280473, RFESD, SCD, CCDC107, ENSG00000248538, CCR2, AL451069.2, ENSG00000253707, PPM1K-DT, BASP1-AS1, DPP9, DNAI1, NFATC4, SEMA4A, C8orf34, ZNF669, AP003064.2, ENSG00000259910, REST, GFER,
USP29, RNF141, SGPP1, TMEM42, ADAMTS9, RBM47, HMGN5, NDUFAF6, UBE2R2, HSPB1, LTC4S, AC007405.2, SLC25A22, ZNF124, MAML2, AIFM1P1, SF3B6, ENSG00000274259, LOC102723690, PIK3R5-DT, FBXL19-AS1, NPHP3-ACAD11, DGCR8, SWT1, STK16,
CLPTM1L, CYSLTR2, METTL4, DCPS, HM13, AC007663.3, CRTAC1, DDX49, ENSG00000267148, AP1M1, AC106028.4, PARG, PRICKLE3, DENND1B, DUSP16, RNY3P11, SLC2A4RG, ENSG00000279154, ITGAV, TMEM184C, PSME2P3, BTG3, BDKRB1, BRINP2, AK9,
GPS1, LINC02280, SMIM17, CFB, CHN1, SAXO3, AC006504.1, MARCHF8, ENSG00000170089, ACTL6A, NCKAP5L, RBBP4, LOC124906209, CD36, ENSG00000235010, ZNF283, LOC124900347, PABPN1L, ENSG00000269054, MIR4734, ADSS2, CDCA4, SRPRA, RPL35AP17, RN7SL107P,
KRTAP10-10, FXYD5, HCRTR1, NUMA1, ENSG00000267550, MTMR9LP, TIRAP, RNU7-7P, ENSG00000276706, AC093281.2, ENSG00000280364, FRZB, C2CD4B, TLE5, HMGA2-AS1, SWI5, GEN1, LRRC26, LOC100131041, IFTAP, NEDD4, LINC00327, FOXK2, PHF21B, UBE2B,
TTLL10-AS1, ENSG00000220804, SCMH1-DT, ADORA1, MRPS25, CHRNA3, FOXN3-AS1, RNA5SP392, ENSG00000279065, AC026770.1, AL121985.1, TNFRSF11B, IPO9-AS1, PLPP1, MPHOSPH10P1, TRIM44, MYL11, ENSG00000270699, ACTC1, TCEANC, ENOX1, TARID, BAD, CD9, FAM228B,
ZNF503-AS1, TTBK2, TP53TG5, METTL9, M6PR, LDHB, HCAR1, RRP12, ENSG00000272524, ENSG00000260188, IL23R, DNASE1L1, CXorf66, MGAT4C, LRRC41, MYH9, ENSG00000269321, RNU6-92P, LINC01116, CDC42BPB, MEAF6, ENSG00000266933, ENSG00000238221, AL139246.4, RTEL1-TNFRSF6B,
CAD, LDLRAD3, TGIF1, ERAP2, ENSG00000275785, AC104463.1, NPM2, AC055822.1, KCTD17, RPS25, CUX1, VRK2, AC006026.3, PALD1, ALYREF, ENSG00000100101, MANEA, UBL4A, MIR99AHG, FOCAD, TRMT11, POTEH, C1orf159, NECTIN4, MIR345,
ENSG00000263551, ELL2, ENSG00000260274, ENSG00000224110, SIAH2, ENSG00000230337, LINC01366, ERG, TCERG1, ENSG00000219993, MIR3680-1, ONECUT3, DNAJA4-DT, CCDC157, MIR93, FBXO31, RASD2, CSPG5, ME3, ENSG00000240875, CDK5P1, ENSG00000232228, ZNF66, AC008764.6, GRIA4,
ENSG00000273784, MDM2, ENSG00000274116, PHF6, RNF20, RPL19, ING2, ZNF558, DCUN1D4, ZBTB7B, RCOR2, PSAP, PPP2R1A, SBDS, GPRASP3, EIF3J, ENSG00000261227, PCNAP4, CDC42BPG, EPN3, KIF6, ENSG00000280161, CDCA8, CHILL1, LSM7,
BZW1, GMPR, GLB1, LINC02716, KCTD13, LCA5, RPL19P15, FOSL1, NR5A2, PCBD1, SIGLEC17P, GFPT1, PLAU, TSNAX-DT, IRX4, ENSG00000259788, SUGT1P4-STRA6LP-CCDC180, CTDSPL2, RINT1, GPD1L, NARF, LINC02674, LINC00552, HEATR5B, CLCN5,
DVL2, ENSG00000236763, ZNF121, CHORDC1, ENSG00000260282, ZNF845, CIRBP-AS1, ENSG00000275386, ZNF396, ENSG00000230022, RPL13, SYNGR1, VPS13A-AS1, P2RX5, RIN3, TOP2A, BET1, DCAF15, ENSG00000251322, SMG5, CPLANE2, ANKRD9, CXXC1, ZC2HC1A, USP37,
AL357558.1, ENSG00000279039, KIF11, ENSG00000233491, ENSG00000273189, SUPT16H, CEACAM7, CDK20, ENSG00000228327, FTCD-AS1, LOC124900375, THYN1, ZNF134, NMRAL2P, MIR3127, KHDC4, ENSG00000167807, LINC01038, TRIM47, POU3F1, ENSG00000245694, NUMBL, ENSG00000276664, MLST8, ENSG00000269678,
BHLHE23, TMEM50A, LINC02168, BBLN, DPF1, C9orf85, EXD2, RCC2-AS1, SLC5A4-AS1, AP001267.2, DNAJC3, ENSG00000276670, CIMAP1C, BRD3, RPL24P4, NHERF1, TPGS1, ATP5F1E, AC097532.2, PPDPFL, TMEM184A, ITGA3, CCDC59, ENSG00000276722, AC025766.1,
TMEM102, AC025280.1, CCDC175, AC090360.1, PPTC7, H1-0, CALU, GDAP1L1, ENSG00000254678, ENSG00000231471, RNA5SP359, PIH1D2, BUB1, CSNK1A1, GLRX5, FAM9C, LINC01132, GSEC, C11orf68, DUSP13B, HARS2, ENSG00000224128, TRIM56, YES1, TPK1,
ENSG00000261072, PISD, ENSG00000257582, AC007556.1, GAA, CEP112, HSPBAP1, MSC-AS1, MIR6768, CDH18, AC078778.1, MYO6, CORO2B, ENSG00000228007, SELPLG, AC106820.4, ZNF174, ENSG00000244265, SLC35F5, ELP5, CYP2A7, HSPA13, AL358472.3, GLYATL2, MIR1322,
GIHCG, ECH1, VTN, PRDM16-DT, MIR4505, ACKR3, SLC16A5, ZBED4, GSTM3, FAM124B, CLIC4, RHOQ, SAMSN1-AS1, CTDSP1, RACK1, TMEM35B, WDR90, FGF22, KRT18P15, MAP4, UPF1, ZSCAN2, CYTH3, CORO6, RNVU1-2A,
NAT14, SLC39A12-AS1, UQCC3, ENSG00000141858, PIGB, DUXB, GAL3ST1, MBD4, LINC02210-CRHR1, INIP, UBE3C, ENSG00000246560, RNU6-545P, AC006483.2, LARP6, GUCY1A1, ENSG00000253173, RHCE, METTL3, PABPC5, POLR1B, ANKRD36, NME9, HCN2, ZFAND2A,
FRRS1L, HS3ST3B1, PSMD4, C11orf86, SRP14-DT, HINT3, TNIP1, RPL26L1-AS1, UBA3, ENSG00000273004, NFIB-AS1, RNY1P10, TMED3, MED15, ENSG00000247373, LINC01558, CD79B, RASA4, AL160408.3, ANKRD18B, ENSG00000261071, ANAPC1, ENSG00000272865, SORT1, LYPD2,
ITPRIPL2, ZNF517, UROC1, CD81-AS1, ELOA-AS1, GTF3C4, IGFBP7, LAMB2, ENSG00000267036, LINC00301, C10orf88, HEMK1, UXS1, ANGPTL8, TCEA3, STAU2-AS1, GASK1B, AP001189.5, AL139384.2, KDM8, ENSG00000217801, OSR1, ENSG00000213204, AKNA, MIR4512,
L3MBTL1, ENSG00000234062, ENSG00000274500, STK32A, AL020996.1, ENSG00000231231, ENSG00000225513, KIAA2013, BEAN1, ANKS6, ENSG00000237268, ENSG00000280129, KLHL26, COPE, FAM13A, CLCN7, AC009403.2, CCNJ, NADK, B9D2, BAZ1A, ST6GALNAC6, ACVRL1, AADAT, CFAP410,
ZFP36L2, CLPTM1, NKILA, TRMT2B, SENP3, CCAR1, GABBR1, MS4A7, AC064807.4, ADNP2, ANKIB1, NBN, HNMT, ENSG00000260148, AC004825.2, ATP5PO, PDCD7, ENSG00000151611, ENSG00000268518, AC244034.2, GRB7, CASP2, CYP51A1-AS1, RAB11FIP5, PCBP1-AS1,
LOC105371062, CLSTN3, ENSG00000179342, FNIP1, OSCAR, RBM26-AS1, ZBED8, TMEM45A, MIR6508, INSYN1, DSP-AS1, ENSG00000255121, CHERP, LINC03052, RHBG, SRRM1, BRAF, P2RY6, ENSG00000224897, LYPD6, ENSG00000258373, STPG2, AL158151.3, SELENOK, CCS,
AC005520.5, ENSG00000272853, ENSG00000220758, ENSG00000258230, ST18, CDC37L1-DT, L3MBTL3, TEC, FBXO4, ARL11, MPDU1, SEC63, ASAP1, ENSG00000235501, ENSG00000250432, SFTPD, ENSG00000250091, SYCP2L, B3GALT2, TIGAR, RGMB-AS1, PRXL2C, LARP4, B4GALNT3, POLG,
DDIAS, SCAF8, RARB, RNU6-793P, AKTIP, AC013472.2, ARMCX5, CWC15, CDPF1, UNC13A, ENSG00000253882, LMX1B-DT, ENSG00000255326, GNPNAT1, MIR584, CLDN19, CTNND1, ENSG00000272921, ITPRIP, DNAL4, CEP152, RFXANK, RNU6-1157P, CCL22, RAB15,
RIC1, AC004870.2, TMEM208, ENSG00000227543, SLC38A4, SNORD28, ENSG00000267268, GPX3, ENSG00000259632, SP2, ARL4C, TFG, SUSD1, ZC3HAV1L, EXOSC7, ENSG00000268148, RIMS2, HSPB9, TMEM105, PAXBP1-AS1, ZNF41, DHRS1, HMGXB4, ENSG00000255966, PPME1,
PMS2CL, PLXNB2, CFAP263, SLC2A8, SETD1A, TMEM30A-DT, TAF1A-AS1, AC034229.4, CC2D2B, METRNL, ENSG00000253553, NALT1, ENSG00000271918, SIGMAR1, RNF103-CHMP3, ATP2B4, AL360182.2, LLGL2, NSG2, CBX3, ZNF641, PPP1R18, CHST11, SARDH, ENSG00000280032,
NFE2L2, ATP13A3, NUDT5, PAQR8, DYRK2, PGAP2, CEROX1, ENSG00000255518, SFTA1P, LRRC59, NEMF, PAM16, CASTOR1, TTC13, SAMD14, ZSCAN32, AC148476.1, SPTSSA, BFAR, RPL37P9, ACTA2, IBA57-DT, NUP58, ZNF687-AS1, LIPC-AS1,
AC007879.2, AC104187.1, COXFA4L2, MTDH, BAZ2A, PSKH1, TUFM, MLLT6, ENSG00000264488, RAB20, WDR27, NGEF, KCNG1, SHB, ENSG00000217862, RALGAPA1, ENSG00000268889, ENSG00000234304, ADAM8, CCDC163, AC022509.4, SNX12, C17orf75, ERP44, GIGYF1,
SIPA1L1-AS1, ZZEF1, SRRM3, ENSG00000140650, BRD3OS, TLE1-DT, MT-TN, AC027031.2, CASP3, GTF2A1, LINC00926, LDLRAP1, MIR22HG, CUL4A, ZFP69, ANKRD36B, SLC25A28, CR382287.2, LNCMB2, ENSG00000255198, AC110285.5, RNU5B-1, LOC124900256, SNORD2, NALF2,
C2orf69, SEC14L2, SMIM45, TGS1, CRMP1, AC018695.4, PHF19, IDH2, TMEM200A, IP6K2, PRKD2, DPH5, ENSG00000197364, GAK, MIR4703, NRL, GSDMA, N4BP2, PIK3R3, TSPAN9, AC135050.5, AC006538.1, GPR162, CLPP, CCDC183,
C9, CWF19L1, ENSG00000283151, NTN5, MAN1A2, RIGI, TBC1D25, TNKS2-DT, NOL10, ENSG00000230565, DNMT3A, GBP5, ENSG00000257520, AC018557.1, ATRNL1, HMGCS1P1, ANKRD44, TCTN1, LINC01451, HDGFL3, GPATCH3, UBC, ATR, LOC124902453, DEPDC4,
LOC388282, BRIP1, CRTC3, SORD2P, CCR3, ENSG00000249738, ENSG00000132204, AC018558.2, FLVCR1, PAK5, FBXL14, ENSG00000229875, CUL3, Z97652.1, GGT1, COPB2, ZNF281, AL161729.1, SMIM14-DT, FAM133B, AC067838.1, CD84, PSMG3, NRN1L, PRDM4,
ENSG00000241690, KNOP1, SNTA1, MMADHC, ST6GALNAC2, MARVELD1, PLSCR3, TNFSF13B, PELO, LGALS9C, TREH, SPINT1-AS1, HOXB2, TPI1, EXOC6B, PAX2, LOC105369147, PFDN1, ZSWIM4, DDIT4, HILPDA, SNORA71E, RPS26, TFAP2E-AS1, PCP4L1,
ENSG00000274269, MGC16275, KIF20A, MAJIN, FOXRED1, PRR7, MAP1A, KLC2, ALDH1L1, LINC00964, ZNF17, ZNF205, CTRL, RWDD3-DT, NOL9, TYRP1, APRT, AC008641.1, PRMT6, AP005202.1, ENSG00000259404, ZNF567, LUC7L2, PGRMC1, TDP2,
RNU6-592P, ENSG00000226314, RBM6, SLC1A3, INSYN2B, TMEM108, CD163L1, MGAT1, OBI1, PRSS22, TUG1, LRIG3, AC023906.2, DCBLD1, MIR3972, RNA5SP41, ENDOG, FN3KRP, ENSG00000264644, MIR4526, DNAAF2, STIM2, LPCAT1, BACC1, PCNX4,
HDAC6, RNU6-346P, PTPN6, UPB1, AC092794.2, MIR4635, FBXL22, PHPT1, CSRNP1, FAM86B1, TRMT10B, AGAP2-AS1, BRD7, GRHL1, FSD1L, CLN8, DYNC2H1, HELQ, SYDE1, BSDC1, HOMER2, ENSG00000254893, FAM107B, NDUFV2-AS1, ENSG00000272980,
TMEM165, MIER3, LINC01140, HTATSF1, AL121820.2, FAM133A, KCNN4, ZNHIT1, IGSF6, DNAH2, BCKDHA, DEPTOR, LOC105375875, STAP1, PHB2, ENSG00000279979, TMOD2, ENSG00000251537, EIF4EBP3, ENSG00000245526, TCEAL3, TRAV22, AC096536.2, EBNA1BP2, LINC01947,
AC021549.1, METTL2B, MIR6776, ZBED3, AC005972.1, NOB1, FBXW5, ZNF296, ZNF319, ASF1A, CEP85L, AC079385.2, CDS1, ENSG00000278144, VSIR, RBFA, ALAD, ZNF230-DT, CCDC62, SNED1, NINJ1, RPL6, RN7SL218P, HNRNPC, ENSG00000242162,
MLYCD, ANKRD2, CLCC1, NATD1, LINC01270, CDC42EP5, CD2AP, LINC03023, IL19, PMEL, LINC00639, RAB5B, CYP20A1, GNB2, TDRD5, LINC02577, FAM9A, ENSG00000258311, RNU6-403P, KCTD21-AS1, STOX1, ZNF304, RBBP7, CTPS2, ECI2-DT,
ANKRD33B, ASH2L, CNOT6L, KLHL9, ENSG00000258728, MRC2, FAM221B, UCHL1-DT, ENSG00000250910, IFITM1, UNC5B-AS1, BAG5, DGAT2L7P, PBX2, TAX1BP1, TSPAN2, SRGAP1, DIP2B, FGL1, MALSU1, VPS50, IQCE, QTMAN, THRAP3, KCNH7,
PDLIM1, HSPA12A, RPLP2, CHST13, SNX27, ENSG00000218459, NUTM2B-AS1, TENT2, SPTB, CYFIP2, NCOA2, INTS5, ABCF3, KHDRBS1, UICLM, FOXJ2, EIF2S2, HERPUD2, ZNF671, KLF3, TBKBP1, ANKS3, ATAT1, SMYD2, OPA3,
CYP4F3, DGKZ, AL132712.1, CLPB, CYS1, EXOSC4, MXD3, SLC25A17, BCAS4, C19orf33, CHTF8, LINC02749, FBN1, TXLNA, AL161757.2, CD6, NOP2, ARVCF, ZDHHC23, TEX26-AS2, ZNF689, NME2, CALB1, ANKRD31, AC067750.1,
SLC6A16, AC087863.2, ENSG00000228288, CHUK, ABCC4, DYNLT3, RNF187, ZFX, PRKAB1, HSPE1-MOB4, ANO7, TRIM80P, ENSG00000178636, ENSG00000223813, HERPUD1, ENSG00000249934, CRYAB, RPL11P3, MPPE1, GPX1, CDKL5, CD248, PMM1, CLU, NREP,
BRD9, SUCLG1, GRHL3, SSR4, STRN4, HMX3, TGFBR3, P3H3, SS18L2, MT-ND4L, ENSG00000256276, MT-TS1, ENSG00000261220, SAMD11, RAB18, AC018926.2, ADIPOR1, SPOCK3, SNX20, AC131238.1, ENSG00000273272, NTAN1, FHIP1B, ACOT13, ARIH2,
PCSK6-AS1, DYNC2I1, CCDC126, KIAA1191, RNA5SP242, ATAD3A, DKK2, ENSG00000255145, HPCA, STX4, LOC101927344, MIPOL1, CREG1, GAPDHP62, LOC105370103, LOC124909376, ENSG00000246334, ENSG00000221031, LOC101927468, NICOL1, ARIH2OS, ENSG00000277269, S100A16, TRAF3, NPIPB8,
AAMDC, CBLL1, SPRYD3, NPAS3, MTSS1, TMEM178B, RNA5SP207, ACTRT3, KHDRBS2, ERVE-5, HHATL, C1orf74, IVD, ARHGAP30, MYEOV, FRG1BP, ENSG00000254762, NUPR1, ENSG00000283635, MZT2A, EIF3L, DUSP15, CHKB, PPIL4, ENSG00000259775,
RNU6-220P, ENSG00000279691, LARGE2, SNX10, AC079610.1, NAXD-AS1, LRRC69, NDUFS2, ATL2, ENSG00000239670, RN7SL832P, SPTSSB, CCL3-AS1, ITGA1, ENSG00000274346, ENSG00000257953, RALGAPA1P1, AL391095.3, ATG4A, ADCK2, PGC, ENSG00000248996, RPL13A, CSRP2, SCIRT,
BAIAP3, AC024610.2, METTL23, CYP3A5, LEPR, STX2, MIOX, AL359091.3, MIATNB, MIR425, CRYBG2, COX6B1, MRGPRX4, AP000432.1, ENSG00000232687, RUMY1, PPFIBP1, SCN2B, NDST1, PRSS16, AC136475.3, C7orf57, RFTN2, RTP4, EIF4ENIF1,
SMIM2-AS1, DLG5, ROR1, ISM1, PTRHD1, RBL1, CDKAL1, AL391069.1, MIR4500HG, IL12A-AS1, TTC39C-AS1, TEX264, AL592295.4, ENSG00000280167, COMTD1, AC027601.3, ENSG00000255182, ZFP69B, PIDD1, AL121992.2, CSTF3-DT, NIPA2, SLC66A1, AP001547.1, RNU1-38P,
AC087741.1, S100A11, ENSG00000260493, MTF2, LOX, AC090398.1, SCAPER, FLI1, ANKRD13D, KCNIP2-AS1, BICD2, DDIT4L, AL139424.1, CDH11, MIXL1, GALNT10, DENND6B, SFT2D3, AC073314.1, TTPA, KLHL40, PKN2, AC068389.2, LIPE, RACGAP1,
DDX6, PDE4A, NOP58, MT-TD, MIR5002, SEC61G, ENSG00000253865, TSPAN19, ENSG00000230832, AL161645.1, PNMA8A, AL161431.1, TGFBR1, PTGES2-DT, ARID5B, CLSPN, PARVB, MSL2, SKIC2, HPS6, ENSG00000261832, CCDC25, LOC105374655, ENSG00000224117, USH1G,
NIN, AC126773.6, SEC11C, TCF25, PIGO, NLN, PITPNM2, ZFHX4-AS1, RAB1B, COPS8-DT, ENSG00000254791, ENSG00000197182, ILKAP, EEF1AKMT2, CRYGEP, ENSG00000262481, MFNG, UBE2O, ENSG00000255139, ZNF331, ENSG00000264545, USP27X, OXCT1, PTX3, GABBR2,
ENSG00000249307, MIER1, RNU6-323P, GORASP1, ENSG00000258010, BX005019.1, MIR3619, SURF2, MICU1, SMIM29, TRAP1, SLC16A8, PRKRA, CHRNA4, LINC01074, RNA5SP101, ENSG00000257199, AC012368.1, GTF2IRD2B, UBR4, VPS28, ZIM2-AS1, MTMR4, MIMS2, RPL7P60,
FCF1, LCN10, AC100791.2, INPP5B, LOC101927375, ZSCAN31, ENSG00000229931, ALOXE3, LOC100419775, ENSG00000250600, ENSG00000227702, ITCH, SLC48A1, WNK4, FRMD1, VGLL2, MIOS, ASCC1, TBX3, MIR3939, ISLR2-AS1, ENSG00000269019, AK7, HSF2, LINC01671,
SNHG20, CCNE2, PIGW, HAP1, COMMD4, AL117335.1, ENSG00000270533, ZCCHC8, LY6S-AS1, ZBTB9, AC084809.1, ENSG00000259424, OR1F2P, AL158817.1, NR2C2AP, PYROXD1, ALOX5AP, CDC14A, AC117394.2, HDAC3, FYTTD1, SAP30, ENSG00000259838, TENM4, ZBTB32,
AC011815.1, AC016738.1, C10orf95-AS1, YIPF7, DNAJC10, KRT18P4, TET1, NKX3-1, PRR11, CEACAM8, NFATC2, NAA16, PTH1R, MAN2C1, AC074032.1, AC092279.1, ENSG00000226535, CDKL2, PLAG1, HDAC2, C4orf36, ELN, FASTKD2, MAGIX, MIR132,
MTND3P1, NAPSB, TDRKH-AS1, ATG7, GREB1L-DT, TMBIM4, PXYLP1, FARSA, SRF, KLK12, GIT1, RHBDL2, ENSG00000279611, THUMPD3-AS1, ENSG00000272647, PSMC6, NDFIP2-AS1, RBMXL1, ENOPH1, NAP1L3, CD63, MYL9, BMP8B, CECR2, USP1,
LSM2P1, TFDP1, H2BC14, CSDC2, SLC47A2, AL731577.2, SLC60A1, ZNF268, AC092634.4, IGF2, PPP1R15A, LOC124903398, PEX19, AP001596.1, HES7, SGMS2, RNF145, CASP9, AC099524.1, DCUN1D3, ANXA6, LOC124901507, HSPA1L, MATR3, SYCE3,
ZNF703, SEC24B-AS1, KCTD5, TBC1D9-AS1, ATF6, PDZD8, DMWD, ENSG00000225264, USP6NL, DYM, PABIR1, KRTAP2-3, AC008948.1, ENSG00000232065, SBF1P1, AARS2, UPRT, CMKLR1, HIF3A, AC009118.2, RALGAPB, SIT1, CSMD2, SLC25A15, CKB,
NEK1, TFCP2, ENSG00000227803, ENSG00000227538, PLP2, GATAD1, AP001107.2, ANKHD1-EIF4EBP3, SNAI1, DUX4L27, VEGFA, AP003419.3, SLC46A3, CCNT1, CFAP418, ENSG00000279692, BCDIN3D, PTGES3, SLC36A1, ENSG00000214106, ZHX1, VTI1A, PHLDB2, AC017100.1, PTDSS2,
TMEM44, FZD8, ZC3H18, ENSG00000176882, KLF5, SPRING1, ENSG00000270966, SRRM5, AC087190.2, ENSG00000270503, XKR8, KCNK12, TK1, RAB24, FAM216A, BTBD2, CCDC174, LOC124904137, SLC39A11, AL133343.1, PAMR1, USO1, PAH, POLR3F, VKORC1,
UPP2, AP2A2, AL354824.1, CPXM1, MIR548AL, CPT1C, NKIRAS1, IGSF9B, ERLIN1, PRKCZ, H2BC8, ENSG00000253711, LOC100533653, TINF2, MIR1470, ENSG00000198211, TRIB2, AC010547.2, RPSAP40, CRAT, EIF4BP5, RAD17, CELF4, ITFG1, ANGEL2,
HSD11B1-AS1, SMAD1, ZBTB18, ENSG00000261514, ESYT1, GYG1, USP10, C5orf58, ENSG00000180071, NBEAL2, TAB3, ENSG00000226912, SFT2D1, CNTD1, DPYD, ENSG00000255807, ENSG00000278531, FHIP1A, IGF2BP3, SAP30-DT, PRCC, MRPS5, OLFM2, TMEM232, ANKRD23,
MEF2C-AS2, RPL4, AKT2, CYP2W1, ENSG00000281760, C1QTNF9, RN7SKP278, HSF1, AL136376.1, PPP1R15B, UBE2V2, ENSG00000242262, LOC124900311, SUGP2, BEND5, BAG2, CWC27, KMT2C, MAU2, TRIP6, FAAP24, SFTPB, ENSG00000253893, COX11, KSR2,
ENSG00000252804, KATNBL1, ZNF263, ENSG00000225813, ASGR1, ARRB1, MROH5, VLDLR-AS1, CADPS, ANKH, ENSG00000271698, RPS6, RPL34P27, SNHG25, DOHH, TMEM154, ENSG00000258623, CDH24, LOC105370532, AC008738.7, LOC124900352, AC023137.1, AC009522.1, AMBN, RNASEH2C,
LOC124900275, AC010504.1, AP000640.1, SYNJ2BP-COX16, TFAP2D, AC109322.1, CD200, DOK3, RAD21, CCR5AS, ENKD1, RPS5, FN1, LINC02724, VCP, FTH1, LECT2, LTBP3, SNRK, COG4, PCDHA4, RASA4B, NMT2, ZSCAN30, TSPEAR-AS1,
IFNLR1, PLEKHF1, LINC00668, ARHGAP42, ISG20, SCAND3-AS1, SMURF1, LRIG2, ADRA1B, ENSG00000236527, ITGB8, HOMER1, ENSG00000256633, AL031600.3, AC135048.2, STX3, INTS10, LINC00654, LINC02863, SLC35B3, GOLGA2, USP14, ENSG00000255819, VSNL1, ANKRD19P,
LINC02217, PPP1R12A-AS1, ALDOA, EIF1AD, GS1-204I12.4, TBC1D9, SERINC1, AL513218.1, ENSG00000213297, GNAI2, ATP5MFP2, LUC7L3, ACIN1, ENSG00000260000, ENSG00000271002, CCDC9, ENSG00000264834, APRG1, AC005789.1, FGFR1, YEATS2, XRN1, SLC12A7, TMED8, MAPKAP1,
ALKBH1, ENSG00000231550, LINC02166, AC087239.1, ZHX2, AC084871.1, CST4, HAT1, AC022113.1, L3HYPDH, DRC8, RAD23A, IL5, AMT, MAFK, ENSG00000257221, PPP2R5A, RPGR, ENSG00000278665, STOM, LOC124901405, DCAF16, ENSG00000231711, NUDT21, CFAP161,
TMEM127, BTBD8, RNU6-1, LINC01273, LINC02733, GMDS, AL590787.1, ELAC2, GTPBP3, ENSG00000248493, ENSG00000249846, TOP2B, PDCD4, AC110058.1, ENSG00000261029, ENSG00000272446, ARL4D, WFDC21P, HOOK2, ENSG00000232445, MIB1, MYL12B, H2BC13, RBM7, PTPN4,
UQCC2, SNORA38B, DRC1, AC092068.1, ABHD13, CDK17, LOC100506474, CCDC138, DPF2, ENSG00000230258, MBD6, LOXL2-AS1, TRDV1, ENSG00000275254, CARMIL3, ENSG00000279086, FANK1-AS1, CNGA4, CFP, AC007991.3, SNORA80D, SNORD104, VPS26C, ENSG00000254197, LOC646012,
ENKUR, LOC100128548, FAT2, MIR1299, TMEM11-DT, AC234917.1, MAGI2, ENSG00000204055, HHIPL1, ENSG00000233918, ENSG00000264538, YIPF6, PSMD9, SSBP3, ATF2, AC008799.2, ACSL5, WDR41, IGHG1, SIL1, PTPRA, SYN2, GPR141, MTRF1, ENSG00000274605,
TOM1L2, AC116036.2, LRRC43, POU3F2, ENSG00000258941, FMR1, PQBP1, ANP32A, ARHGAP17, SYNGR3, ENSG00000253273, ENSG00000186448, LOH12CR2, GRIK5, AL137784.2, ATIC, BBS4, EXOC3L1, PCNP, PPP6C, ARHGEF2-AS2, MYO10, AL353708.1, TBXA2R, FAM131B-AS2,
OTUD7B, BMP7, LUCAT1, STXBP6, PPP6R1, PACSIN3, ENSG00000275905, GLUD1P3, MIDN, LRRC8B, AC010913.1, TXN2, CRTAM, CDC42EP1, FOLH1, PAQR9, MRPS2, GSTCD, AC090527.1, ADAM2, NF1, ENSG00000259349, COLEC10, RPP40, TLE6,
SPAG17, TTC7B, ENSG00000282206, MATCAP2, RSPH1-DT, MT-TA, NFIA, ENSG00000238049, ENSG00000271857, FANK1, ENSG00000186184, CITED4, MIR6720, LOC105372435, SVIL, SFTA3, CA11, ZNF853, IRF6, ZNF385D-AS2, ATMIN, ENSG00000258469, GGA2, ENSG00000268744, TXNRD3,
RPP14, PCBP2, SEMA3B, ENSG00000226355, ENSG00000279035, ENSG00000258633, SELENOF, KIR3DX1, LAMP5, RNA5SP158, PARP10, SNX4, RELL2, AC007100.1, NIPAL3, DAB1, TMPOP2, DPH2, PPP2R5E, GPT2, CTNNBL1, UBTFL6, ZNF616, MUC4, IER5,
VIM-AS1, MRPS31, CARTPT, RPSAP74, MAP3K3, MRPL57, ENSG00000283208, ITSN1, BLOC1S1, RPL23AP15, AL590714.1, YBX3, METTL8, ZNF365, TET2, GADL1, FGR, MTRR, ENSG00000234402, WIPI2, RNH1, RNF40, CLDN12, UFSP1, LINC01635,
ACSF3, AP3B2, RPS6P17, LINC01201, IPO11, LOXL2, TLCD1, LINC00592, PLAAT1, PLXNA3, KLF1, ATP2A3, DLX6, SP100, IRS4, MIR210HG, CSTF3, ZNF257, HYMAI, SCARNA13, TMC4, S1PR2, SQSTM1, GRB10, ZCCHC17,
RPL30, MYL7, TNIK, SPN, AL513211.1, MIR4259, ADAMTS17, ABCA1, IDO2, ENSG00000262903, NOSIP, WEE1, PDK2, BYSL, ENSG00000212397, OVCA2, ADNP, CMTM3, ENSG00000234695, CDK19, MMUT, AK4, ALCAM, PDGFA-DT, NAPSA,
JDP2, ZKSCAN4, ENSG00000235243, LTN1, PIK3CD-AS1, CHTF18, CLDND2, CAMK2D, TMEM109, AC005736.2, LOC124904072, HM13-AS1, MANBAL, AL645941.1, NUP153, LINC00904, AC093523.1, LINC01143, CHSY3, RPL11, NLRX1, AGFG1, LAMC2, BTN2A3P, MAP3K21,
AC021146.12, EBF2, LPIN3, PCMTD2, FPGS, SLC35B4, RPUSD3, NUDT22, TRANK1, CHRNB2, RAB4A-AS1, RIPOR1, XNDC1N, ENSG00000271071, AOPEP, ENSG00000262587, DUSP1, CARHSP1-DT, COASY, RNF186-AS1, CCDC38, COMMD7, PCBP4, ENSG00000253429, AQP6,
ARMC7, HOXD8, GFUS, GBX1, SNORD12C, STRN, AC068643.1, HDAC1, THOC3, MCM10, ZNF691-DT, ORMDL2, NOLC1, REPS1, PPFIA3, SERF2, AC005972.3, CPE, LGALS3BP, INO80B-WBP1, RAB42, FAM169BP, FER1L6-AS1, AC027373.1, LINC00515,
PI4KA, GRPEL1, ZNF544, AC100778.2, CENPA, AC005632.3, PHF1, AL034374.1, IRX3, KCNS1, WEE2-AS1, ZNF106, BMP2K-DT, MAPDA, ENSG00000273674, AC112907.3, MYO1D, VAMP3, PRKCB, GTF3C6, ENSG00000260469, GOT1-DT, CPEB2, RHOBTB3, KCNAB1,
PPID, WASHC4, CSNK1G3, ASIC2, TIMM8A, PANK1-AS1, GNA14, LINC01022, LINC01089, CRPPA, ETAA1, ATP6V1C1, MID1IP1, CCDC86, SNORA68B, THNSL2, EFCAB14, MIR3189, PARP9, MVP, ASB1, SNX25, SYS1-DBNDD2, H2AJ, AC111170.1,
LOC107987142, DENND5B-AS1, GPR108, AC025287.2, ZNF467, CACTIN, UBL7-DT, AC020891.1, PDSS1, BACH2, SEMA4D, PDRG1, CYTL1, ZNF426-DT, MRPL45, CCHCR1, PARL, MRPS16, METTL22, MIR378A, FNDC7, HNRNPH3, RARG, HMGN3, ALDH1L2,
KIF7, ENSG00000224277, FAM8A1, AC006111.1, PTH2, ZNF512B, AC110716.1, ENSG00000250244, GOT2, MILR1, PHC2, ZNF839, MIR8073, TENT5B, ZNF222, CTSH, KCNH3, ENSG00000259380, TMEM129, HEATR4, NBDY, Z69666.1, GLYCTK, KIAA1191P1, RNA5SP410,
ENSG00000250634, ENSG00000186047, HCG9, GLUD1, ZNF132, MIR4665, LOC105372165, PFN3, ENSG00000281490, EPHA1, RIPK1, AP001922.3, VTRNA1-3, MYB, DDB2, ST3GAL2, RUNX2, GMNC, AC092295.1, FAM174A-DT, ZNF761, RNA5SP155, FAF1-AS1, PLVAP, CDH7,
SLC33A1, ENSG00000250349, VPS9D1-AS1, MIR503, ACADL, AC003043.1, AC010198.1, NDUFS8, AC068134.2, SLC16A1, UBE2Q2P2, LOC100507250, GALK1, CDH17, ENSG00000275294, MLH3, GPER1, KRTAP10-6, AL353150.1, POLD2, KAT14, ADAMTSL4, AKAP10, AC107373.2, ARHGAP40,
ENSG00000249112, LHX9, SEZ6L2, C1RL-AS1, AP005432.2, AL162258.2, ENSG00000230929, ENSG00000259717, ENSG00000224063, ZNF597, AL354892.1, MSLN, WLS, ZNF287, NR2E3, ZBED8L, RBM23, GRM6, ABL1, KDM4D, EGR2, RNF138, IGHV3-38, MUC17, CD33,
PLPPR3, ZKSCAN2-DT, AC093424.1, ENSG00000227971, DCAF7, ENSG00000261575, WFDC1, QTRT2, IGF2BP2-AS1, AC015819.2, RASGRP4, CXXC5, BCL2L14, KIF3A, AC135782.3, LYPLA1, PRKDC, ENSG00000268804, GPKOW, LINC01844, KPNA7, SLC35A4, PITX3, TRAV10, TUBA4A,
ASPM, RAB3GAP1, CSNK2A1, ARID3A, RNU5D-1, RN7SL734P, MAIP1, IKBKG, LRRC15, LST1, LINC02454, FAM161B, SLC39A13-AS1, ENSG00000267334, TOLLIP, ENSG00000267484, ANKRD54, FBXO24, AC007106.1, NDUFS5, ENSG00000250099, LINC02882, ENSG00000254027, HEMGN, PPDPF,
ENSG00000235785, ENSG00000239985, PACS2, FXR1, LINC02987, PRRT3-AS1, GCAT, OSBPL9, AC131934.1, LILRB4, ILRUN, GTPBP8, ZNF530, HMGB3, PIGT, OBSL1, AL355075.3, CCDC14, ENSG00000255872, ATP6V0E2, LINC01770, CBX7, ENSG00000226773, LIN7B, AC010542.2,
ENSG00000283224, ENSG00000257135, ENSG00000260007, ENSG00000245768, NFYB, IGSF11, SPTA1, FLRT1, AL157392.3, SLC19A3, PMS1, AC005013.1, PIGM, CNPY3, RNU6-151P, RPL34P6, ENSG00000260657, HACL2, ENSG00000177337, TAF1C, AP005262.2, ZEB2-AS1, GRN, AC127540.1, TBL2,
AC008738.6, SNORD95, ZNF160, LOC124900206, AC010761.6, ENSG00000255221, RNU1-2, NKRF, MIR375, PDXDC2P, RNF220, ACSBG1, LINC01504, CHAF1B, ENSG00000253653, DUSP19, CETP, SLC25A43, ODR4, FOXA2, AGPS, CCK, ZFAND5, TEX15, AQP3,
SMIM3, ENSG00000228757, H2BC21, CACNG6, ENSG00000243498, ENSG00000244513, POLR2J4, AC007953.1, AC007375.3, PRDM10-DT, MIEF1, IRX2, SCUBE3, SIRPA, ST8SIA1, FAM3C, BLCAP, SYCP1, SNORD1A, ENSG00000228043, LINC00355, AIP, ENTREP1, RIBC1, KCTD11,
ACADS, MIR6763, CAPZB, PLAC8, TRIM5, SNHG3, RAB4A, ZNF674-AS1, HYI, SEMA4G, TJP2, APC, SKIC8, ENSG00000263293, LMLN, CCDC9B, UBE2S, ALKBH2, ENSG00000233885, ENSG00000277188, MIR1289-1, PGRMC2, FLNC-AS1, AL023806.1, ERLEC1,
ENSG00000218048, CEP135, FXYD1, PGBD1, ENSG00000232298, TAF1, RAD9B, MFAP3, ENSG00000233806, PEX1, SMTNL2, HM13-IT1, ENSG00000225975, ENSG00000273444, F2, CORO1A, AP001269.4, IL3RA, RPP38, TNNC1, CASC3, PIEZO1-AS1, TDP1, AC012313.9, VNN2,
ENSG00000258038, PPIAP68, ERVK3-1, CELF5, ENSG00000225642, SOAT2, ARSK, LRP5, PFKP, LOC105274304, NAGPA, WDR45B, ZNF615, ATP6V0CP3, OSR2, PIP4K2C, EOLA2, PIM2, PTPN9, B3GALT9, PSMC3, OR2T1, NHLRC2, ESRRG, MPP1,
ETV6, TIGD4, LCOR, PLCD3, RHBDD3, DSP, NENFP3, HSPA2, RAB3D, HTT, CPOX, GLDN, PHKB, ENSG00000198454, ENSG00000256982, TSPAN16, ENSG00000279768, ADAT3, ERCC5, SLC25A39, AL008718.2, AL353615.1, KLHL30, ENSG00000256986, DMAC2L,
ROCK2, MBD3L1, RPL27, ENSG00000230306, NAA35, COX14, ADSL, DYNLRB1, AADACP1, ENSG00000232352, KIF17, DMGDH, CKLF, KCNH1, RNU6-299P, NLRP3, PDPR2P, SRSF3, SLAMF6, PRRT3, EPC2, FAM221A, FLACC1, BID, FAM199X,
RNU6-450P, MIR3609, FKTN-AS1, NKD2, SIDT2, EML3, ACTR6, SYNE1, DIXDC1, KCNB1, PROX1-AS1, AL671710.1, LINC02135, ADD1, PFKFB3-AS1, RF02164, ENSG00000203616, FOXL2NB, MYCBP, CCDC191, MIR4716, SH3BP2, LOC102467226, CBFA2T2, GCGR,
SACK1D, ENSG00000186369, ENSG00000248415, KTN1, ZSWIM8, ENSG00000269533, AC026583.1, TIAM1-AS1, FADS3, GLT8D2, AC018521.7, TEX13D, RPL13P4, QPCT, CDH15, AKAP12, ENSG00000282834, GTF2E1, MAK, DEMA1, PPP1R7, ENSG00000206417, TOR3A, NDFIP2, GBA1LP,
ANKRD33BP1, ENSG00000239445, PHAX, KBTBD4, FAM86EP, COG2, HCCS, ENSG00000272086, ATL1, ZBBX, LHFPL2, ATP5PF, RBM15, CPQ, AC073657.1, AC074050.3, DIO2, UBL3, CAMKK1, LOC105371079, KCNJ6, ATP9B, ARHGEF17, GAD2, MIR378D2HG,
FOXO4, RO60, MIR190B, PROSER3, KDF1, ENSG00000267475, ZNF572, SEPTIN9, PDIA4, AC005342.1, MKX, KCNA2, ENSG00000255292, ENSG00000258999, POLE, ITGAL, NOM1, PDLIM5, DHRS4L1, MROCKI, ASB16-AS1, LOC100128059, FEM1A, DYNC1LI2-DT, PDLIM2,
SVIP, IFNGR2, AP001412.1, LINC01433, SP140L, TOP3B, AL080276.2, DBF4B, SSX2IP, FICD, HOXA-AS3, AP000347.2, VPS8, NOL6, ENSG00000225398, AL138760.1, ENSG00000226330, TRAJ7, TTC9C, TCEA2, HCN3, CALCOCO2, LOC105377543, ENSG00000263020, PFN4
